manganese ion transport
Dictyostelium discoideum, Gene Ontology annotations

The directed movement of manganese (Mn) ions into, out of or within a cell, or between cells, by means of some agent such as a transporter or pore.

Identifier: GO:0006828
Parent terms: is a transition metal ion transport
Child terms with annotated genes: manganese ion transmembrane transport (6)
Aspect: biological process
Evidence codes: IBA biological aspect of ancestor; IDA direct assay

Genes annotated directly (2):
- DDB_G0275815 (natural resistance-associated macrophage protein): involved in, IBA
- nramp1 (natural resistance-associated macrophage protein): involved in, IDA PMID:26208637; IBA

Further genes annotated to more specific terms (4):
DDB_G0277181, DDB_G0289707, DDB_G0289715, zntA
